xanomeline
Homo sapiens, Harmonizome dataset Guide to Pharmacology Chemical Ligands of Receptors

A tetrahydropyridine that has formula C14H23N3OS. (Chemical Entities of Biological Interest Ontology, CHEBI_10056)

Link: http://www.guidetopharmacology.org/GRAC/LigandDisplayForward?ligandId=57
Set type: ligand (chemical)
Association: receptor-ligand (chemical) associations by expert curation
Measurement: association by literature curation

Genes (15):
HTR2B, CHRM2, CHRM1, CHRM3, HTR1A, HTR2A, HTR1D, HTR1B, HTR1F, HTR1E, HTR7, HTR6, CHRM5, HTR2C, CHRM4
